# exopolyphosphatase activity

Organism: Bos taurus
Source: Gene Ontology annotations
Aspect: molecular function
Evidence codes: IBA biological aspect of ancestor

Catalysis of the reaction: polyphosphate(n) + H2O = polyphosphate(n-1) + phosphate.

Genes annotated directly (1):
- PRUNE1 (prune exopolyphosphatase 1): enables, IBA

Identifier: GO:0004309
Parent terms: is a pyrophosphatase activity
